# Interneuron, Brain

Organism: Mus musculus
Source: CellMarker 2.0
Tissue: Brain
Condition: normal

Marker genes (17):
- Calb1 (calbindin 1): experiment (PMID 32350740)
- Calb2 (calbindin 2): experiment (PMID 32327644)
- Cck (cholecystokinin): experiment (PMID 31937309, 32350740)
- Dlx2 (distal-less homeobox 2): experiment (PMID 34719691)
- Dlx6os1 (distal-less homeobox 6, opposite strand 1): experiment (PMID 34719691)
- Gabra2 (gamma-aminobutyric acid type A receptor subunit alpha 2): experiment (PMID 32634398)
- Gad1 (glutamate decarboxylase 1): experiment (PMID 34719691)
- Lhfpl4 (lipoma HMGIC fusion partner-like protein 4): experiment (PMID 32634398)
- Ndnf (neuron-derived neurotrophic factor): experiment (PMID 34719691)
- Npy (neuropeptide Y): experiment (PMID 32327644)
- Nrn1 (neuritin 1): experiment (PMID 31937309)
- Pnoc (prepronociceptin): experiment (PMID 34719691)
- Pvalb (parvalbumin): experiment (PMID 31937309, 32327644)
- Slc6a1 (solute carrier family 6 (neurotransmitter transporter, GABA), member 1): experiment (PMID 32350740)
- Sst (somatostatin): experiment (PMID 31937309, 32327644)
- Vash1 (vasohibin 1): experiment (PMID 32634398)
- Vip (vasoactive intestinal polypeptide): experiment (PMID 31937309)

Cell Ontology: CL:0000099
Papers: Spatiotemporal mapping of RNA editing in the developing mouse brain using in situ sequencing reveals regional and cell-type-specific regulation. BMC biology 2020 (PMID 31937309) | Functional and molecular heterogeneity of D2R neurons along dorsal ventral axis in the striatum. Nature communications 2020 (PMID 32327644) | Integrative analysis of in vivo recording with single-cell RNA-seq data reveals molecular properties of light-sensitive neurons in mouse V1. Protein & cell 2020 (PMID 32350740) | Single-Cell Transcriptomic Analyses of the Developing Meninges Reveal Meningeal Fibroblast Diversity and Function. Developmental cell 2020 (PMID 32634398) | Comprehensive analyses of RNA-seq and genome-wide data point to enrichment of neuronal cell type subsets in neuropsychiatric disorders. Molecular psychiatry 2021 (PMID 34719691)
